hypomyelinating leukodystrophy 11
Drosophila melanogaster, Alliance of Genome Resources disease annotations

A hypomyelinating leukodystrophy characterized by autosomal recessive inheritance of delayed psychomotor development and other neurologic features associated with hypomyelination that has material basis in homozygous or compound heterozygous mutation in the POLR1C gene on chromosome 6p21.

Identifier: DOID:0060792
Synonyms: 4H leukodystrophy 3; HLD11
Parent terms: is a autosomal recessive disease; is a hypomyelinating leukodystrophy
Evidence codes: IEA electronic annotation

Associated genes (1):
- Polr1C (RNA polymerase I and III subunit C): implicated via orthology, IEA based on POLR1C (Hsa)
